# RNA helicase activity

Organism: Drosophila melanogaster
Source: Gene Ontology annotations
Aspect: molecular function
Evidence codes: IBA biological aspect of ancestor; IDA direct assay; IEA electronic annotation; IMP mutant phenotype; ISS sequence or structural similarity; NAS non-traceable author statement; TAS traceable author statement

Unwinding of an RNA helix, driven by ATP hydrolysis.

Genes annotated directly (37):
- ais (aramis): enables, TAS (occurs in nucleolus; part of rRNA processing) PMID:35628496; IEA; IBA; ISS PMID:10908586
- armi (armitage): enables, NAS PMID:15035985
- ath (athos): enables, IEA; ISS
- bel (belle): enables, IMP PMID:15572142; IEA; IBA; ISS PMID:10908586
- Brr2 (Brr2 U5 snRNP complex subunit): enables, IEA; IBA; ISS PMID:10908586
- CG10077 (uncharacterized protein): enables, IEA; IBA; ISS PMID:10908586
- CG1582 (uncharacterized protein): enables, NAS PMID:31347257; IEA
- CG32344 (uncharacterized protein): enables, IEA; ISS; IBA
- CG5800 (uncharacterized protein): enables, IEA; IBA; ISS PMID:10908586
- CG6418 (uncharacterized protein): enables, IEA; ISS; IBA
- CG8611 (uncharacterized protein): enables, IEA; IBA; ISS PMID:10908586
- CG9143 (uncharacterized protein): enables, IEA; IBA; ISS PMID:10908586
- CG9630 (uncharacterized protein): enables, IEA; IBA; ISS PMID:10908586
- Dbp21E2 (DEAD box protein 21E2): enables, NAS PMID:11731501; IEA; ISS; IBA
- Dbp45A (DEAD box protein 45A): enables, IEA; IBA; ISS PMID:10908586
- Dbp73D (Dead box protein 73D): enables, NAS PMID:11731501; IEA; IBA
- Ddx1 (Dead-box-1): enables, IEA; ISS; IBA
- Ddx56 (DEAD-box helicase 56): enables, IEA; IBA; ISS PMID:10908586
- Dhx15 (DEAH-box helicase 15): enables, IEA; ISS PMID:10908584; ISS PMID:10908586; ISS PMID:9778506
- eIF4A (eukaryotic translation initiation factor 4A): enables, IEA; IBA; ISS PMID:10908586
- Hel25E (Helicase at 25E): enables, IEA; IBA; ISS PMID:10908586
- Helz (Helicase with zinc finger): enables, NAS PMID:31570513; IEA
- kz (kurz): enables, IEA; ISS
- l(2)37Cb (lethal (2) 37Cb): enables, IEA; ISS PMID:10908586
- mahe (maheshvara): enables, IEA; IBA; ISS PMID:10908586
- mle (maleless): enables, IDA (part of dosage compensation by hyperactivation of X chromosome; part of dosage compensation complex assembly; has input lncRNA:roX2; directly positively regulates chromatin-protein adaptor activity) PMID:26545078; IDA PMID:9184214; IEA; IBA
- Mtr4 (Mtr4 helicase): enables, IEA; IBA; ISS PMID:10908586
- pea (peanuts): enables, IEA; IBA; ISS PMID:10908586
- pit (pitchoune): enables, IEA; IBA; ISS PMID:10908586
- Prp16 (pre-mRNA processing factor 16): enables, IEA; ISS PMID:10908586
- Prp5 (pre-mRNA processing factor 5): enables, IEA; IBA; ISS PMID:10908586
- pths (porthos): enables, IEA; IBA; ISS PMID:10908586
- Rhau (RHAU helicase): enables, IDA PMID:20472641; IEA; IBA
- rin (rasputin): enables, IEA; ISS
- Rs1 (Rs1): enables, IEA; IBA; ISS PMID:10908586
- spn-E (spindle E): enables, TAS PMID:10449356; IEA
- vas (vasa): enables, TAS PMID:10449356; IDA PMID:8026330; TAS PMID:9642168; IEA; 1 more

Genes annotated directly: enables, IEA (8):
BoYb CG10333 CG31368 CG3225 fs(1)Yb me31B SoYb Suv3

Genes annotated directly: enables, IEA; IBA (9):
Dbp80 CG7878 tst abs Gem3 Rm62 CG14443 Upf1 CG7483

Further genes annotated to more specific terms (4):
- CG6701 (uncharacterized protein)
- CG8915 (uncharacterized protein)
- Mov10 (Mov10 RISC complex RNA helicase)
- Setx (Senataxin)

Identifier: GO:0003724
Synonyms: ATP-dependent RNA helicase activity
Parent terms: is a helicase activity; is a ATP-dependent activity, acting on RNA; is a catalytic activity, acting on RNA
Child terms with annotated genes: 5'-3' RNA helicase activity (5); 3'-5' RNA helicase activity (4)
